Organism: Homo sapiens
Source: Enrichr library lncHUB lncRNA Co-Expression
Set type: genes whose expression correlates most with the named gene across public RNA-seq samples
Resource: https://amp.pharm.mssm.edu/lnchub/

Genes (100):
ACSBG2, ACTL7A, ACTL7B, ACTL9, ACTRT2, ADAM30, ANKRD36, ANKRD7, ASPH, BAZ2B, BOD1L2, BPIFA3, C10orf62, C16orf78, C16orf82, CAPZA3, CCDC42, CCDC70, CD96, CETN1, CHST12, CIMIP4, CMTM2, CNTRL, CYLC2,
GAB3, GARIN3, GK2, GPR174, GPR18, GPR52, GTSF1L, H1-7, HMGB4, IL21R, IL40, IQCF2, IQCF3, IRGC, ITGA4, KIF2B, KLHL33, KRTAP19-8, LELP1, LPAR4, LRRC28, LRTM3, MED12L, MYCBP2, MYO18B,
ODF1, OR13C2, OR13C3, OR13C4, OR13C5, OR13C8, OR13C9, OR13D1, OR13F1, OR13G1, OR52H1, OR52N1, OR52N5, OR5B21, P2RY10, P3R3URF, PARP8, PDE7A, PDHA2, PGK2, PHF7, POM121L12, POU5F2, PPP3R2, PRM1,
PRM2, PRR23E, PRR30, SCP2D1, SPATA3, SPPL2C, TAS2R13, TAS2R19, TAS2R20, TAS2R30, TAS2R31, TAS2R43, TAS2R46, TAS2R50, TAS2R9, TEX38, TEX44, TEX51, TMCO5A, TPD52L3, TSPAN16, UBQLN3, VPS13C, ZNRF4, ZPBP

Gene set: LINC02842
